# abnormal milk phosphate level

Organism: Mus musculus
Source: Mouse Genome Informatics, Mammalian Phenotype annotations of single-gene genotypes

any anomaly in the milk concentrations of the salt or ester of phosphoric acid

Genes whose perturbation gives this phenotype (1):
- Csn1s1 (casein alpha s1): Csn1s1<tm1Afk>/Csn1s1<tm1Afk> PMID:21789179

Identifier: MP:0020886
Parent terms: is a abnormal milk mineral level; is a abnormal phosphate level
